microRNA set: negative thymic T cell selection (GO:0045060)
Species: Mus musculus
Database: miEAA, GO Annotations indirect mature

microRNAs (70):
- mmu-miR-106a-5p
- mmu-miR-106b-5p
- mmu-miR-1187
- mmu-miR-1198-5p
- mmu-miR-1199-5p
- mmu-miR-1264-3p
- mmu-miR-126a-5p
- mmu-miR-142a-5p
- mmu-miR-149-5p
- mmu-miR-17-5p
- mmu-miR-190a-5p
- mmu-miR-1912-3p
- mmu-miR-19b-3p
- mmu-miR-1b-5p
- mmu-miR-202-3p
- mmu-miR-20a-5p
- mmu-miR-20b-5p
- mmu-miR-210-3p
- mmu-miR-23a-3p
- mmu-miR-23b-3p
- mmu-miR-297a-5p
- mmu-miR-297b-3p
- mmu-miR-297b-5p
- mmu-miR-297c-5p
- mmu-miR-3069-3p
- mmu-miR-3093-3p
- mmu-miR-3095-3p
- mmu-miR-3105-5p
- mmu-miR-331-5p
- mmu-miR-335-3p
- mmu-miR-344d-3p
- mmu-miR-344e-3p
- mmu-miR-3963
- mmu-miR-3969
- mmu-miR-410-3p
- mmu-miR-425-5p
- mmu-miR-466a-3p
- mmu-miR-466a-5p
- mmu-miR-466b-3p
- mmu-miR-466c-3p
- mmu-miR-466d-3p
- mmu-miR-466d-5p
- mmu-miR-466e-3p
- mmu-miR-466e-5p
- mmu-miR-466h-5p
- mmu-miR-466i-5p
- mmu-miR-466j
- mmu-miR-466k
- mmu-miR-466l-5p
- mmu-miR-466m-3p
- mmu-miR-466m-5p
- mmu-miR-466n-3p
- mmu-miR-466n-5p
- mmu-miR-466o-3p
- mmu-miR-466p-3p
- mmu-miR-466p-5p
- mmu-miR-467g
- mmu-miR-5098
- mmu-miR-5101
- mmu-miR-511-3p
- mmu-miR-541-5p
- mmu-miR-669a-3-3p
- mmu-miR-669a-3p
- mmu-miR-669m-3p
- mmu-miR-669m-5p
- mmu-miR-669o-3p
- mmu-miR-687
- mmu-miR-743a-3p
- mmu-miR-743b-3p
- mmu-miR-93-5p
